microRNA set: CMTM4
Species: Homo sapiens
Database: miEAA, miRTarBase mature

microRNAs (56):
hsa-miR-15b-5p hsa-miR-195-5p hsa-miR-375-3p hsa-miR-6758-5p hsa-miR-186-5p hsa-miR-124-3p hsa-miR-3153 hsa-miR-6739-5p hsa-miR-6857-3p hsa-miR-922 hsa-miR-4513 hsa-miR-424-5p hsa-miR-1257 hsa-miR-6855-3p hsa-miR-23b-3p hsa-miR-503-5p hsa-miR-1286 hsa-miR-129-5p hsa-miR-4434 hsa-miR-497-5p hsa-miR-943 hsa-miR-6858-3p hsa-miR-6856-5p hsa-miR-5703 hsa-miR-6733-5p
hsa-miR-20a-3p hsa-miR-7113-5p hsa-miR-4722-5p hsa-miR-5000-3p hsa-miR-4700-3p hsa-miR-5587-5p hsa-miR-583 hsa-miR-3916 hsa-miR-5584-5p hsa-miR-4676-5p hsa-miR-5582-3p hsa-miR-133b hsa-miR-3125 hsa-miR-24-3p hsa-miR-4436a hsa-miR-3158-5p hsa-miR-4516 hsa-miR-15a-5p hsa-miR-3136-5p hsa-miR-373-3p hsa-miR-452-3p hsa-miR-873-5p hsa-miR-1283 hsa-miR-6838-5p hsa-miR-125b-5p
hsa-miR-16-5p hsa-miR-133a-3p hsa-miR-575 hsa-miR-6859-5p hsa-miR-4439 hsa-miR-4768-3p
